Organism: Saccharomyces cerevisiae S288C
Source: Alliance of Genome Resources disease annotations
Evidence codes: IEA electronic annotation

Associated genes (1):
- CHC1 (clathrin heavy chain): implicated via orthology, IEA based on CLTC (Hsa)

Disease: autosomal dominant intellectual developmental disorder 56
An autosomal dominant intellectual developmental disorder that is characterized by global developmental delay, intellectual disability and in most cases hypotonia, delayed walking, poor fine motor skills, and poor or absent speech that has material basis in heterozygous mutation in the CLTC gene on chromosome 17q23.
Identifier: DOID:0080226
Synonyms: autosomal dominant mental retardation 56; CLTC-RELATED CONDITION; INTELLECTUAL DISABILITY, AUTOSOMAL DOMINANT 56; MRD56
Parent terms: is a autosomal dominant intellectual developmental disorder
